Gene list: Coronin
Species: Homo sapiens
Database: Harmonizome dataset InterPro Predicted Protein Domain Annotations
Link: https://www.ebi.ac.uk/interpro/entry/IPR015505
Set type: protein domain
Association: protein-protein domain associations by sequence similarity to domain signatures
Measurement: association by computational motif search

Genes (7):
- CORO1A (coronin 1A)
- CORO1B (coronin 1B)
- CORO1C (coronin 1C)
- CORO2A (coronin 2A)
- CORO2B (coronin 2B)
- CORO6 (coronin 6)
- CORO7 (coronin 7)
